microRNA set: Ras protein signal transduction
Species: Homo sapiens
Database: miEAA, miRPathDB GO Biological process mature

microRNAs (34):
hsa-miR-1-3p, hsa-miR-101-3p, hsa-miR-124-3p, hsa-miR-126-3p, hsa-miR-1296-5p, hsa-miR-132-3p, hsa-miR-139-5p, hsa-miR-141-3p, hsa-miR-144-5p, hsa-miR-146a-5p, hsa-miR-152-3p, hsa-miR-155-5p, hsa-miR-15a-5p, hsa-miR-17-5p, hsa-miR-181a-5p, hsa-miR-1908-5p, hsa-miR-19a-3p, hsa-miR-200a-3p, hsa-miR-200b-3p, hsa-miR-200c-3p, hsa-miR-203a-3p, hsa-miR-206, hsa-miR-20a-5p, hsa-miR-218-5p, hsa-miR-22-3p,
hsa-miR-223-3p, hsa-miR-23b-3p, hsa-miR-27a-3p, hsa-miR-27b-3p, hsa-miR-29a-3p, hsa-miR-34a-5p, hsa-miR-429, hsa-miR-582-5p, hsa-miR-663a
